Organism: Mus musculus
Source: Gene Ontology annotations
Aspect: biological process
Evidence codes: ISO sequence orthology; ISS sequence or structural similarity

Genes annotated directly (1):
- Ghrl (ghrelin): involved in, ISS; ISO

Further genes annotated to more specific terms (5):
- Agrp (agouti related neuropeptide)
- Or4m1 (olfactory receptor family 4 subfamily M member 1)
- Oprm1 (opioid receptor, mu 1)
- Ghsr (growth hormone secretagogue receptor)
- Npy (neuropeptide Y)

GO term: positive regulation of response to food
Any process that activates, maintains, or increases the rate of a response to a food stimulus.
Identifier: GO:0032097
Synonyms: up regulation of response to food; up-regulation of response to food; upregulation of response to food
Parent terms: is a regulation of response to food; is a positive regulation of response to nutrient levels
Regulates: positively regulates response to food
Child terms with annotated genes: positive regulation of appetite (6)
